Curated Gene Ontology annotations of one organism
Evidence codes: IMP mutant phenotype

drought recovery (biological process, GO:0009819)
- NAC1 (NAC domain-containing protein): involved in, IMP PMID:24682461

positive regulation of DNA-templated transcription (biological process, GO:0045893)
- NAC1: involved in, IMP PMID:24682461

Organism: Suaeda liaotungensis
